# HLA-F

Organism: Homo sapiens
Source: Harmonizome dataset Pathway Commons Protein-Protein Interactions
Set type: interacting protein
Association: protein-protein associations from low-throughput or high-throughput protein-protein interaction data
Measurement: association by data aggregation

major histocompatibility complex, class I, F. This gene belongs to the HLA class I heavy chain paralogues. It encodes a non-classical heavy chain that forms a heterodimer with a beta-2 microglobulin light chain, with the heavy chain anchored in the membrane. Unlike most other HLA heavy chains, this molecule is localized in the endoplasmic reticulum and Golgi apparatus, with a small amount present at the cell surface in some cell types. It contains a divergent peptide-binding groove, and is thought to bind a restricted subset of peptides for immune presentation. This gene exhibits few polymorphisms. Multiple transcript variants encoding different isoforms have been found for this gene. These variants lack a coding exon found in transcripts from other HLA paralogues due to an altered splice acceptor site, resulting in a shorter cytoplasmic domain. [provided by RefSeq, Jul 2008] (NCBI Entrez Gene Database, 3134)

Genes (15):
- LILRB2 (leukocyte immunoglobulin like receptor B2)
- UBC (ubiquitin C)
- CANX (calnexin)
- B2M (beta-2-microglobulin)
- TAP1 (transporter 1, ATP binding cassette subfamily B member)
- HLA-G (major histocompatibility complex, class I, G)
- MYC (MYC proto-oncogene, bHLH transcription factor)
- HLA-E (major histocompatibility complex, class I, E)
- MAX (MYC associated transcriptional regulator X)
- PDIA3 (protein disulfide isomerase family A member 3)
- HNF4A (hepatocyte nuclear factor 4 alpha)
- TAPBP (TAP binding protein)
- CALR (calreticulin)
- TAF1 (TATA-box binding protein associated factor 1)
- LILRB1 (leukocyte immunoglobulin like receptor B1)

Link: http://www.ncbi.nlm.nih.gov/gene/3134
